PMC9733344-13195 2022 1127 MOESM22 ESM.xlsx-SYNGO Up Input List-Your Genelist Input
Homo sapiens, Enrichr library Rummagene signatures

Study: PMC9733344
Set type: gene sets mined from supplementary tables of open-access papers
Resource: https://rummagene.com/

Labelled up (60):
AQP1, ABCB7, EPHX1, TANC2, MAP6, PCLO, CAMK2G, LMNA, ACAD8, SRCIN1, ECI1, CAB39L, ARMCX5-GPRASP2, COX5A, DNAJA2, TMEM65, BSN, HADHA, ENPP2, MACF1, SNCA, ACADM, CTSD, DPP7, IQSEC1,
CAMK2D, KCNJ13, TUFM, NEFM, ALDH2, GPRASP2, DST, SHANK2, HADHB, PLEC, SLC12A2, ABLIM1, SHISA7, LMNB2, DYNC1H1, AK3, SPTBN4, SYNE1, ETFA, PC, LAMP2, CLIC6, TTR, ETFB, ACADVL,
SQOR, SLC4A2, AFDN, AGAP2, KIAA1217, SORBS2, EZR, CLYBL, ACAA2, ACE
